Organism: Homo sapiens
Source: Harmonizome dataset GO Biological Process Annotations 2025
Set type: biological process
Association: gene-biological process associations from curated gene annotations
Measurement: association by literature curation

Genes (8):
- AMPD1 (adenosine monophosphate deaminase 1)
- AMPD2 (adenosine monophosphate deaminase 2)
- AMPD3 (adenosine monophosphate deaminase 3)
- ATIC (5-aminoimidazole-4-carboxamide ribonucleotide formyltransferase/IMP cyclohydrolase)
- GART (phosphoribosylglycinamide formyltransferase, phosphoribosylglycinamide synthetase, phosphoribosylaminoimidazole synthetase)
- HPRT1 (hypoxanthine phosphoribosyltransferase 1)
- PAICS (phosphoribosylaminoimidazole carboxylase and phosphoribosylaminoimidazolesuccinocarboxamide synthase)
- PFAS (phosphoribosylformylglycinamidine synthase)

Set: IMP biosynthetic process
The chemical reactions and pathways resulting in the formation of IMP, inosine monophosphate. (Gene Ontology, GO_0006188)
Link: http://amigo.geneontology.org/amigo/term/GO:0006188
